Disease: Compression fracture of vertebral column
Species: Homo sapiens
Database: DisGeNET, all sources
UMLS: C0262431
Class: Pathologic Function

Score 0.1 to 0.3 (25):
CCND1, SERPINH1, SCARB2, GBA1, MMP2, NOTCH2, P4HB, SERPINF1, PLS3, PYCR1, SPARC, UROS, WNT1, TNFRSF11A, AIP, USP8, CRTAP, DKK1, TENT5A, FKBP10, XYLT2, P3H1, WNT3A, CREB3L1, GORAB
